Organism: Homo sapiens
Source: Harmonizome dataset DISEASES Text-mining Gene-Disease Association Evidence Scores
Set type: disease
Association: gene-disease associations from automated text-mining of biomedical literature
Measurement: association by text-mining

Genes (17):
SYP, MIB1, SEMA3A, NRP1, GFAP, CHGA, KRT7, ENO2, EWSR1, KRT19, LGALS3, PDPN, CFH, B3GAT1, CD34, IL6, FLT1

Set: chordoid meningioma
